microRNA set: steroid hydroxylase activity (GO:0008395)
Species: Homo sapiens
Database: miEAA, GO Annotations indirect mature

microRNAs (57):
- hsa-let-7f-5p
- hsa-miR-106a-5p
- hsa-miR-10b-3p
- hsa-miR-1270
- hsa-miR-128-3p
- hsa-miR-130b-3p
- hsa-miR-143-3p
- hsa-miR-145-5p
- hsa-miR-19b-3p
- hsa-miR-24-3p
- hsa-miR-25-3p
- hsa-miR-26b-5p
- hsa-miR-27b-3p
- hsa-miR-29a-3p
- hsa-miR-3157-3p
- hsa-miR-3180-5p
- hsa-miR-32-5p
- hsa-miR-335-5p
- hsa-miR-363-3p
- hsa-miR-367-3p
- hsa-miR-3689d
- hsa-miR-378a-3p
- hsa-miR-3912-5p
- hsa-miR-4325
- hsa-miR-4537
- hsa-miR-455-3p
- hsa-miR-4666b
- hsa-miR-4683
- hsa-miR-4780
- hsa-miR-4786-3p
- hsa-miR-5011-3p
- hsa-miR-515-5p
- hsa-miR-5186
- hsa-miR-5195-3p
- hsa-miR-6079
- hsa-miR-6134
- hsa-miR-620
- hsa-miR-623
- hsa-miR-6499-3p
- hsa-miR-6516-5p
- hsa-miR-665
- hsa-miR-671-5p
- hsa-miR-6780b-3p
- hsa-miR-6828-5p
- hsa-miR-6841-3p
- hsa-miR-6851-5p
- hsa-miR-6858-3p
- hsa-miR-6880-5p
- hsa-miR-6886-3p
- hsa-miR-7160-3p
- hsa-miR-767-5p
- hsa-miR-7703
- hsa-miR-874-3p
- hsa-miR-92a-3p
- hsa-miR-92b-3p
- hsa-miR-938
- hsa-miR-98-5p
